Agriosphodrus dohrni: curated Gene Ontology annotations
Source: UniProt-GOA
Evidence codes: EXP inferred from experiment

extracellular region (cellular component, GO:0005576)
- P58608 (Toxin Ado1): located in, EXP PMID:11423127
